regulation of cartilage development (GO:0061035)
Danio rerio, FishEnrichr library GO Biological Process GeneRIF

Set type: genes linked to the term through PubMed papers that mention both

Genes (14):
wnt9a, wnt5b, kif5ba, gpc4, sox9b, akt2, 192346, mustn1b, pth4, zic2a, wls, dcaf7, ahr2, ptk2ab
